Organism: Mus musculus
Source: Gene Ontology annotations
Aspect: cellular component
Evidence codes: IDA direct assay

Genes annotated directly (1):
- Muc2 (mucin 2): located in, IDA PMID:18806221; IDA PMID:19432394; IDA PMID:33093110

GO term: outer mucus layer
The outer of two mucus layers secreted by epithelial cells in the colon; the outer mucus layer is loosely packed and can be colonized by bacteria.
Identifier: GO:0070703
Parent terms: is a mucus layer
